Gene list: CAMKK1
Species: Homo sapiens
Database: Harmonizome dataset Kinase Library Serine Threonine Kinome Atlas
Description: calcium/calmodulin-dependent protein kinase kinase 1, alpha. The product of this gene belongs to the Serine/Threonine protein kinase family, and to the Ca(2+)/calmodulin-dependent protein kinase subfamily. This protein plays a role in the calcium/calmodulin-dependent (CaM) kinase cascade. Three transcript variants encoding two distinct isoforms have been identified for this gene. [provided by RefSeq, Jul 2008] (NCBI Entrez Gene Database, 84254)
Set type: kinase
Association: substrate-kinase associations from high-thorughput phosphoproteomics data
Measurement: protein phosphorylation by PSPA

Genes (100):
ATF4 ECT2 LDHA DNM1L AIP TAOK1 PITPNM2 SNRPC PEX1 FCGR2A ANKHD1 SACK1H SIK2 CYP2E1 TRA2B CRIM1 SLC20A2 ATN1 APTX ARHGAP35 ZNF106 UTP15 PPFIA1 EPS8L1 CDK3
KCNAB2 MOSPD2 KCNQ1 MYH3 MYH1 MYH6 MYH7 MYH8 DIP2A DIP2B ARVCF CINP PACSIN2 FRK BRSK2 BRSK1 PLEKHA5 PLEKHA7 PCBP2 SLC12A3 SLC12A2 STK26 CHEK2 IGF1R STAT1
PDK1 CAMK2A CAMK2B GRK4 STK11 SPIRE2 RGS13 INSR POLDIP2 SAP130 FBXO30 CAMK2D RPL4 MIDEAS ATP5F1C SORBS3 XRCC4 RASA1 SIPA1L2 NHSL3 CYTH3 EIF4EBP3 DENND1A DRD2 KRT18
MIA3 SSH2 FNBP1L MYL2 RAPH1 CDK16 CDK17 TBC1D5 PRKAA2 PRKAA1 TPX2 PPIP5K1 ANXA1 PPP1R3E MEPCE NAV2 INCENP ANGPTL8 VAC14 UTP25 KIRREL1 PIK3R1 MSL3 CDC25B PELP1
